# IL27RA

Organism: Homo sapiens
Source: Harmonizome dataset Pathway Commons Protein-Protein Interactions
Set type: interacting protein
Association: protein-protein associations from low-throughput or high-throughput protein-protein interaction data
Measurement: association by data aggregation

interleukin 27 receptor, alpha. In mice, CD4+ helper T-cells differentiate into type 1 (Th1) cells, which are critical for cell-mediated immunity, predominantly under the influence of IL12. Also, IL4 influences their differentiation into type 2 (Th2) cells, which are critical for most antibody responses. Mice deficient in these cytokines, their receptors, or associated transcription factors have impaired, but are not absent of, Th1 or Th2 immune responses. This gene encodes a protein which is similar to the mouse T-cell cytokine receptor Tccr at the amino acid level, and is predicted to be a glycosylated transmembrane protein. [provided by RefSeq, Jul 2008] (NCBI Entrez Gene Database, 9466)

Genes (11):
- EBI3 (Epstein-Barr virus induced 3)
- GOSR1 (golgi SNAP receptor complex member 1)
- IL27 (interleukin 27)
- JAK1 (Janus kinase 1)
- MAPK8 (mitogen-activated protein kinase 8)
- STAT1 (signal transducer and activator of transcription 1)
- STAT2 (signal transducer and activator of transcription 2)
- STAT3 (signal transducer and activator of transcription 3)
- STAT4 (signal transducer and activator of transcription 4)
- STAT5A (signal transducer and activator of transcription 5A)
- UBC (ubiquitin C)

Link: http://www.ncbi.nlm.nih.gov/gene/9466
